Organism: Homo sapiens
Source: DSigDB
Evidence: ChEMBL activity

Targets (1):
- EHMT2 (euchromatic histone lysine methyltransferase 2): Potency 7079.5 nM

Compound: EFLORNITHINE
